# AOB, granular layer

Organism: Mus musculus (genes given as human orthologs)
Source: Harmonizome dataset Allen Brain Atlas Adult Mouse Brain Tissue Gene Expression Profiles
Set type: tissue
Association: gene-tissue associations by differential expression of gene across tissues
Measurement: gene expression by in situ hybridization

High expression (1474):
DLGAP4, IST1, DCX, TSHZ1, SRSF2, ANKFN1, AFG2A, SOX4, SNX7, SENP1, GRB2, TCP11L2, PLEKHA1, DLL1, FSCN3, PCDHA7, RASA3, ARX, PBX3, CAPN6, HMGN1, AIG1, CHRNA10, IREB2, PCDHGA10,
ADAMTS19, INTS10, AKAP8L, CDK12, ZNF704, TNPO1, CCDC88A, GPSM1, CACNA1H, MAP6D1, KDM6B, SIM2, PROKR2, IPO13, SRRM4, PCDHA9, RASA2, EML5, UHRF2, METAP1D, GLIPR1L2, PLEKHA2, MACROD2, LUC7L3, PCDHA10,
IGSF3, SBF2, SERINC5, PPM1E, PTPRO, PIK3CB, TEX38, SMARCAL1, LRP8, SYNPR, EIF4A1, CPNE4, STKLD1, HNRNPR, FOS, APC, RASA1, PANX1, FOXN4, TET1, H2AC25, GID4, DNMT1, STOX2, ZNF202,
KCNB2, SCGN, CACNG2, SLC12A6, URM1, CACNA1D, RAC2, LCA5, TOP2B, UFL1, PLPPR5, ZEB2, NRIP3, SP2, C11orf96, H2BC4, ZMIZ2, CPA6, EIF2AK4, SMARCAD1, NDNF, SOX9, PHF6, PDLIM5, SMYD1,
NFXL1, GAREM1, SIAH2, TMEM35A, DPP10, METTL2A, SNAI3, GAPT, SIPA1L1, GPRC5B, FGF12, CCDC57, RASSF8, ABL2, ABHD13, ADAMTS5, NME8, TMEM243, PTGES, CACNG5, PCDHGA9, CTBS, ANO6, OSBP, PPP1R16B,
EYA3, RNF212, NAA25, KIF2B, TAFA3, HUWE1, KCNH5, HCN3, GRIP2, RAP2A, GNG4, NRROS, ZNF516, NUP153, LMNB2, STX1B, KANK3, HNRNPH1, BTBD7, LARP7, NTN3, GRIA2, GNA14, WDFY1, ABT1,
AMIGO1, PCDHB8, ZNF3, CNTNAP3, MED26, RB1, BTG2, RAD17, CENPE, MAP2K1, ZNF146, C8A, HHEX, BATF2, SP8, ZDHHC24, KIF26A, MPP2, SEMA6A, ITGA6, CETN1, CDIN1, ANKRD23, MRPL57, PROK2,
LAMA3, KIF2A, CSDC2, TJP1, DESI1, MCM7, DCLK2, PPFIBP1, SH3BP4, TRIM24, GIGYF1, ADRA1A, CDK13, LGR4, CAMK2B, FAM171B, PHF2, HACD2, PLEKHA5, MEIS2, NUP107, PAX2, RRAGD, SNRNP40, PITPNM3,
CIMAP1C, REV1, LGR6, GRIP1, BMP2K, NUP93, UGGT2, MNT, ABR, FAM184A, WDR19, TTYH3, UBTF, SYNGAP1, PHF3, SP3, SLC2A12, DLG2, SYT10, BPTF, ZNF583, MAEL, PPP3CC, GTF2A1, SLC12A9,
CD22, ACTL7A, STXBP6, GALNTL6, KDM6A, PRRX1, PKHD1L1, KMT2C, PIWIL2, PTEN, ISOC1, BTAF1, B4GALT2, MAPKBP1, MAP7, INPP5J, DSCAML1, CNNM4, TLR1, YTHDC1, IQCC, CDKN1A, TMA7, BRMS1, YES1,
JUP, DNASE1L2, LHX9, RBM44, KDM5B, LCN6, FDXACB1, ZBTB40, PCDHGA1, DPP6, CDK2AP2, H1-3, SLC9A9, KIAA0513, GRAMD2A, TRIM33, ARFIP1, CIC, MAN2C1, CNTLN, PSRC1, DDX6, RBFOX2, STXBP3, PCBP3,
DACT1, CCDC33, MALT1, SLC25A19, DNAH11, ARNT, CSNK1A1, KHDRBS1, SALL1, NMB, MED13, CRPPA, SNTG2, UBE2E3, AUTS2, CDK4, ARID1A, TAS2R13, C11orf24, USF2, CNOT9, KAT6A, ZNF799, TOB1, ARF5,
PSME4, SFI1, INO80, ADGRB1, GPR61, QSOX2, GARIN5B, FILIP1L, TAB1, C11orf52, CEP20, ZNF287, CDCA2, WIZ, ERVFRD-1, INHBA, PHC1, ZNF827, SERTAD4, RSBN1, OXTR, IZUMO1R, CNN3, CACNA1C, ACVR1,
SARNP, SCAMP2, CELF2, NUP214, PLA2G2D, RBM12B, IL1RAPL1, PCDHGA11, UBA7, SEC14L2, CXXC1, ENDOV, HAT1, CD2, CLASP1, DMRT1, ACIN1, TAF15, CLVS1, CNPY1, PAX6, TCF12, ITGA1, MAP3K1, ZNRF1,
IGFBP1, ZNF512B, PTP4A1, RAPGEFL1, PLCG1, ZNF335, HNRNPAB, PLEKHH2, NOCT, TEPSIN, SMAP1, OPHN1, PRP4K, GCNT1, TSLIG3A, ZEB1, TRIM6, TADA3, MAPKAPK3, RUNX1T1, SLC35G6, ACVR2B, CDO1, POLD3, SRSF10,
SLFN12L, TASOR, RGR, CLCN1, HSF1, VAV2, SYMPK, PRSS36, POLR3B, CARNMT1, GLCE, MCL1, HDAC5, MBD6, MKNK2, UBALD1, CRB1, CD70, POMT1, SFPQ, PPIC, GRM8, MAZ, CIB1, AMELY,
PNPLA1, BRAT1, CAMSAP3, CHST4, UBE2M, GTPBP1, MIDN, CNIH4, GUCY2F, ACKR2, RAP1B, BCL11A, NFATC1, TBC1D22B, TMEM253, ATXN3, PLAU, ART1, GP6, FOSB, CDC6, BAMBI, JAK2, HDAC9, GRIK5,
GNAI1, CPNE6, PLEKHM3, SEMA3A, TBX19, RUSC1, NAT10, RNASEL, GLYCTK, TMCO6, HEPACAM2, KDM3A, MAMDC2, PACSIN2, ZSWIM9, PCDHA6, SFTPA1, ROBO2, UBP1, TNF, STK40, USP6NL, QRFP, PPM1J, TNXB,
KLHL1, ZFP1, WDR20, CNTROB, SEC24C, DMRTC2, PTPRK, PLEK, BRCC3, CEP89, RRM2B, CCDC169, PPP6R1, CCNT2, TGM6, PI16, TREM2, PLIN1, MATN3, TRAFD1, CCDC121, CD19, C2CD5, H2AC4, KIAA0753,
EVI5, AGBL5, KLHL14, CDC42EP3, ANKRD42, ZKSCAN3, GNRH1, FASTKD3, ITSN2, ZNF469, SPATA46, ACAD10, ATP11C, SLC22A16, MCM3AP, CACNA1E, PCDH20, KCND1, SP4, SEC14L1, CTBP2, SSPN, TMEM39B, ZC3H11A, MEX3D,
PNRC1, TEX35, KCNV1, GNAI3, DFFB, MET, TNFAIP8, PUSL1, KCNK5, NPAS4, ZBTB38, LRCH2, PDE6H, PATL1, FLVCR2, VSIG2, DCAKD, TSLIG3B, ITGAV, DLX6, VPS37B, SMARCE1, HEMGN, FURIN, TMEM131L,
EVI2B, XRCC3, ERAS, FMO3, PURB, DPPA2, LHFPL3, HOXA10, MGME1, GLDC, ZNF205, LRRC7, ZNF236, CDHR1, MGA, CCSAP, KCNJ3, INCENP, C1QTNF4, FXN, HDAC4, HOMER2, CLN6, TIMM44, TTPAL,
YBX1, ATP4B, NEIL1, PROP1, PTPRN, RHOBTB3, CNTNAP2, ANKRD29, DTD2, PIF1, DUSP14, TNFRSF8, ANKLE2, ALG8, DLG1, ZMYM2, PRMT2IP, KCNF1, ASTE1, PTGR1, ZP1, EID2B, SNUPN, HEYL, PCED1A,
FAM20C, OTOP2, PURG, TLR2, PHF21A, BRINP2, CEP85, GCFC2, CASK, LGR5, B9D2, TRDN, KLHL38, BICRA, POLR2A, MCPH1, COL6A1, DNAJB5, CD300A, CMIP, DMRTA1, OTOA, EOMES, CLK4, PEX26,
MGMT, BLOC1S3, ACTR5, TIAM1, CEP170, AASDHPPT, RAB8A, DCHS1, TLL2, PCDHB15, NPFFR2, FCRLA, INPPL1, ZNF292, PM20D1, BUB1B, SIX2, AMIGO2, OSBPL3, MYBPHL, SSC5D, XPO5, ACSM4, TOB2, IFFO1,
BCOR, TRIML1, TCHP, SMARCA4, OSMR, ZDHHC17, PRIMPOL, CHRM2, NR1I2, SLC10A6, MSL1, RINT1, GSE1, TXNDC16, ASIC4, ZNF664, PAN3, HBP1, MYF6, NET1, DOT1L, HOXC8, KLHL3, SCGB3A2, SYNGR4,
ZNF560, ZNF608, STK38L, GRIK3, NCOA5, NFATC2, PEBP4, PUM2, INSYN2A, FEZ1, CHD1, ZNF276, RAD51C, HNRNPC, MMS19, TEX2, ZNF148, IL1A, WDR48, PRR16, HPSE2, SCAP, EIF3E, TPH1, CIAO2A,
FST, PIK3IP1, VPS9D1, TP63, VWC2L, LOC102723899, KCNH3, MXD4, JPH2, NSD2, CFAP69, PPP4R2, C2orf81, PDE4DIP, TCFL5, DDX17, ADCY8, SLCO5A1, CCDC134, ING4, PSORS1C2, ZDHHC13, KY, SAFB2, PCDHA4,
SOST, PSTPIP1, FGF4, SLF2, ATP2B4, FBXL14, CSGALNACT1, PNISR, NBEAL2, NPHP1, RIOX1, LRBA, GMEB2, SALL3, ZSCAN12, GPR141, CNPPD1, ALG10, PCDHB5, BCLAF3, FABP6, ZC3H4, PPP1R26, CARMIL1, ELFN1,
PPP1R3B, GAD1, HTR2B, GABRB3, IFT27, OSGEPL1, SCN10A, NCOR2, COL24A1, SLC25A40, RHOQ, CHRNA3, CHST14, EZH2, CDS1, PCDHGA5, SP7, TRDMT1, DNAL4, PPT2, ANKRD45, SLC17A5, TSPOAP1, VPS37D, NR4A1,
RAB5B, LPAR6, ZNF316, ST6GALNAC3, FAM135A, TNKS2, NCAPG2, PALM3, IRF4, MXD3, CLCA2, ACTL6A, SFMBT1, DGKB, TBX21, MS4A2, ZNF407, OR10V1, PRR29, LRRC55, C17orf75, EPO, KBTBD12, CPM, CASC3,
ADAMTS7, ENY2, CPA2, MAIP1, MOB3C, IL6, KCNA10, SAG, DUSP9, ZKSCAN5, KYAT1, ATAD2, CHST11, ATP6V1G3, DENND5B, RASL11B, CSNK2A1, POLR1F, EHD2, RADIL, BORCS8, DLX2, SLC1A3, TCOF1, NUP85,
PI4K2B, SEBOX, OOSP2, CBLL1, SMPX, RTBDN, TNFSF4, KCNK9, GP1BA, PDLIM7, CD177, CLCN3, MED23, CXorf66, GCDH, AOC3, SYBU, MS4A13, CACNG4, C1QTNF9B, UMOD, RNF216, IL1RN, CD200R1L, ITGB8,
FAM89A, POU3F4, TXLNB, ZNF710, SNX24, GABRA5, LRCH4, SYT6, TMEM91, CTDSP2, PCIF1, CRHR1, PSIP1, CRMP1, CIMIP6, PLCB2, TGIF2, GZMH, CHSY1, RNF146, TEX46, ACBD5, VAMP3, RAB3B, JAM2,
ZC3H7B, DYNLT2B, ZBTB12, NOP14, ARHGEF11, TMEM81, CHMP2B, TOP1, UBE2D3, CBLIF, EDC4, PCDHGA4, MAP7D1, PRCP, ABCA12, GFY, REV3L, TENT4B, ZFP36L2, OTOP1, PICK1, CRYBG1, FSTL5, PFKP, FKRP,
CCDC12, SYF2, SOX12, DMAC1, PLA2G5, BTG1, SYK, LYG2, HIRA, ZNF286A, BMPR1A, SUN1, FMN2, CCNA1, ELF3, ZDHHC18, NASP, MTA2, NALF1, STARD6, ENTPD8, TCF23, MICALL1, OTOS, KLF11,
ADAM33, SPACA1, DPYSL3, TRAPPC3L, BRF1, ACOT9, ZNF445, PRKG1, TNRC6B, LEO1, SH3BGRL2, FGF8, CACTIN, SOX6, RHCG, TRIM47, C3orf18, DDX20, PATJ, RFC2, ZNF266, MYBL2, HPSE, CASP14, TRAT1,
POGK, SCYL2, ELL3, ANAPC11, NUP88, NPR1, PENK, GLI1, LALBA, NUMA1, RBFOX1, ANAPC1, CYP20A1, LRIF1, CDH1, CTDSP1, LATS1, PCF11, GOLGA1, PIM1, PIK3R3, CD40LG, SYVN1, UBALD2, SIK2,
MFGE8, TP53BP2, AIP, ZFAT, ZNF646, TSPAN15, KCNK7, CACNA1G, PCDH10, ATXN7, LOC728763, A3GALT2, NKAP, SNAPC2, PIP4K2A, LYPLAL1, PHKA1, FASTKD2, TMEM236, HOXC13, DLGAP1, EHF, RBM20, PIGA, GBP5,
EFCAB5, OIP5, VIPR2, CHTF8, CDC42SE2, GDPD5, ZNF322, ACR, QKI, PAK6, SMC3, KLHL31, SHLD1, SPATA31G1, XPA, GPATCH11, MORC2, LRP2, BCL2L13, RLF, HTR7, LRR1, CGGBP1, ALOX5AP, LIN7C,
GHDC, GPANK1, PCDHGA12, SRSF7, CAMK1, GRIA4, ZSWIM6, RGS12, SLC16A8, ULK1, AP4E1, CEP295, DEPDC1, NCBP3, MTPAP, CMKLR1, PALM, SLC12A1, TLNRD1, KLHL30, GPRIN1, INTS6, CARD6, BBS1, HNRNPA2B1,
PKNOX1, SEMA6C, TCAF1, LRRC30, E2F7, RAB11FIP4, ZNF462, EGR2, ZCCHC8, FAM163B, CBY1, KDELR2, ZBTB5, SREBF1, ZBTB43, ARGLU1, MYORG, TMEM139, SERTAD3, MCUB, BRPF3, C1orf52, SPMIP8, CLIP4, HNRNPH3,
LCLAT1, KCNJ4, TXNRD3, B3GALT1, MTMR3, KRT75, KRT4, GPC2, CHRNG, TBX6, FKBP15, PHIP, LTBR, PAPOLG, ATN1, TM7SF3, PPP1R13B, EGLN3, PYCR1, CDH17, A4GNT, RMP64, SCFD2, STX6, HCN4,
ZFP57, CCNL1, OVCA2, TLCD3B, AEBP2, MAT2A, SLX9, GAPVD1, DPP4, SPATA13, TLR7, ZNF235, KLK9, ELFN2, ZNF513, HEY2, TSTD2, DUOXA2, PER1, CD37, EPC1, NTRK2, EDNRB, C5orf47, APOLD1,
SKIC3, BBIP1, C16orf46, SPAG11B, SLC27A1, FIGLA, STAT5B, FOXJ2, CASP8AP2, ZNF32, ZNF780A, ATP10A, RASA4, SMARCD1, SYT17, SEMA3G, SLC25A27, CHD8, MYH4, GSX1, SPATA32, LRRC63, COX7A1, EXOSC2, ADARB2,
SNW1, VCL, PHC2, PTPRZ1, SGCZ, ITGBL1, NCOR1, TMCO5A, SAMD14, AP3D1, CIRSR, ASIC1, SLC22A3, SRGAP3, PAPLN, TRIM40, ARHGAP33, HS1BP3, NAV1, PGAP3, NOTCH2, JAK1, SPMIP10, RAI2, ADGRF2P,
HIVEP2, RAB19, CPSF4, CREB1, MRPS5, CCDC175, BNIP5, TCF15, TBPL1, PRSS27, VSIG4, TRPC4, CASP3, RALB, ZNF668, MITF, SLC7A8, NUMB, PPP4R4, COL23A1, GMIP, WNK4, ZNF780B, BRWD1, NOBOX,
BEND7, ARHGAP31, GRIN1, PAX1, KCTD19, SHISA7, CABP2, NAV2, TNIK, FBXO43, PRPSAP1, IGLON5, SHKBP1, RYBP, C1QTNF12, PSCA, SNX9, TNNI3K, ANGPTL1, ERI2, FXR2, CLDN4, GADD45G, NICN1, UBN2,
ST8SIA2, NMUR1, OTX1, TMEM231, ZNF830, DLGAP2, ARK2C, USP7, ZNF778, XYLB, YPEL4, POLE2, CNOT4, UBASH3B, NPHS1, TMEM71, BRD2, IRF2BPL, NCF4, CDHR2, GREM1, GLTPD2, NDST4, ANKRD34C, SGF29,
ARG2, CYP27B1, COMMD3-BMI1, NXPE4, OGFOD2, FBXL7, CYTH1, DRC7, KNG1, UBN1, ADGRG1, BMP10, TM7SF2, FGD1, DNAJC24, IL36B, CERS6, AGAP2, HDAC2, EFNA4, CSMD3, HMGXB4, CACNB3, NANOS1, OR10P1,
VAMP5, LIX1, RBPJL, MAN1A1, GDNF, FYB1, CEMIP2, UNK, SYCE3, RAMP2, RIPK1, BARD1, NUP133, NPM2, TERB2, TBL1X, MORN4, MED13L, PTPDC1, SOX14, EBNA1BP2, PHF10, DCUN1D3, TMEM9, TRIM17,
SMAD4, STEAP3, PARP6, CXCL14, SOX30, LYSMD4, CALB2, TREX1, HECTD4, CHSY3, MYOG, NME7, ZCCHC24, CCR3, KLF3, NRG2, CSTF2T, GABRA2, ATXN7L2, ZNF143, DLX1, ABCB11, SPATA3, MBD4, LDHC,
NECTIN1, DGKI, HERPUD2, LONRF3, ITCH, KCTD2, CNRIP1, TARDBP, UBAP2, DNM1, MCMDC2, TIAL1, E2F8, CDC42EP1, TRPA1, ZDHHC6, RNASE10, HTRA3, ITIH1, DGKD, ZMYND11, NUBPL, EYA1, BMP1, GSDMA,
NEUROD2, EVX1, ZC2HC1A, LOC100506944, RALGAPA2, FYN, SESTD1, RPSA, SOX2, IDH2, RBM15, ZC4H2, SHC2, PIP4K2C, FXYD5, HEXB, GIT2, MSL2, SCUBE1, HNRNPM, DRG1, ZNF777, C4orf17, PRDM4, GALNT4,
CYP3A7, GPR20, EHMT1, TSACC, NKAPL, GRM4, TP53INP2, PLP2, BRPF1, CHRM1, DPY19L1, CSNK1D, AADACL4, ENDOU, KCNQ1, GOLGA7B, CRAMP1, DHX40, TMEM151B, GATAD2B, TM6SF1, PCDHA5, FUT2, PTPN9, SPMIP9,
SCUBE2, AZGP1, DHX29, NSG2, KCTD20, XRCC1, RUFY1, PPARGC1B, ARHGAP6, ORC4, TMEM201, AQR, CDC42SE1, TMEM131, KLF12, SULT2B1, DEUP1, FAM50A, TNIP3, SLC4A4, NUP98, KDM5C, DUSP5, PHF14, SH3TC1,
TSC2, BCL6, EPHA3, DGKZ, CKM, BARHL2, PSPC1, MARS2, QTGAL, DDX19A, TMEM181, YIPF1, APOM, SLC34A2, PNN, CLCN7, CNOT11, KBTBD7, CLEC10A, H2BC17, IFT140, PTDSS2, MAB21L3, SLC35F4, SCN3B,
PLA2G2E, SLC16A2, H1-2, ANKRD6, LRFN3, NREP, HAS1, DOCK10, LRRC41, AKAP13, ITFG2, TLL1, IBTK, CXCL17, KCNK16, SIRT4, MRPS25, FRS2, ZBTB44, PCDHGB4, CAND2, SAMD8, RAB11FIP3, LIN54, ZFP36L1,
PCDHGA8, CENPB, P2RY13, CDKN1B, ZFTA, FANCB, KMT5B, CEACAM19, BACE2, ODAD3, ADCY2, DNMT3B, USP12, VIRMA, PPIL4, PRCC, GCM1, STK10, RERG, USP43, ZNF688, CDK11A, SEMA3C, CTDSPL

Low expression (155):
NEXN, NR3C1, RNF115, RIPPLY3, SMARCA2, NDN, MCRIP2, HOXD9, ADGRL2, SYT13, TRIM28, ELMOD1, ADAMTS3, GBP2, BMAL1, SCNN1G, DNAJB12, CCL4, E2F6, HGSNAT, ATP5IF1, DBNL, MPP1, PAFAH1B1, ZNF665,
GNPAT, ENTPD1, IKZF1, E2F1, ASPG, NDUFC2, HMCES, PLIN5, EMC2, INTS9, DGCR2, NR1D1, FOXL1, SFN, ARFGEF3, COX7A2L, YWHAB, EIF4A3, HSPB8, ZSCAN22, MUS81, OMG, NTRK1, TOMM34, ADAMTS2,
PVALB, WASHC1, IER3, SEPTIN10, CHD2, ANKRD13D, NLRC3, CYP26B1, ETS1, ACSL1, APMAP, SLC25A11, HSPB7, EPHB4, PRXL2B, SERPING1, SLC35H1, CIMAP2, ACTR2, KIF1A, TSPAN13, MEGF9, SYNGR3, TAF13, GAS1,
COL19A1, HOXC9, TNFRSF12A, AJUBA, RNASE12, ANXA10, KLC2, DBP, HNF1B, AK8, TRIM2, AIRE, SDK1, CMTM4, CD1D, ATP5MC3, SLC35B2, NLRC4, PRORP, HAX1, ACSM3, SST, PPA1, ADAMTS13, MLANA,
GNB2, SIX1, CCDC136, NMRK2, APLNR, ABCA3, TSC22D4, KLF7, MYO1C, DPY19L2, GNG13, FZR1, OR7C2, MBLAC2, TBCB, CRLF2, MAPK10, ENTREP1, CTSB, COPRS, ATP9B, ADCY9, OR9A2, CYP4F8, REEP5,
DRC4, NDUFA2, KCTD5, TMED4, IFNK, GTF3C2, PTCHD3, B4GALT3, CALB1, RHBDD1, HDAC8, SMPDL3B, DAD1, CREB3L3, SLC27A2, GPR108, STMN3, PLAAT3, MYRFL, PDLIM2, LOC100130301, LAMB2, ACOT13, CCT8L2, ZNF565,
ANKRD65, NFKBIE, RPL26, HAPLN4, MKI67
